GO term: phosphorylation-dependent protein binding
Species: Homo sapiens
Database: Gene Ontology annotations
Description: Binding to a protein upon phosphorylation of the target protein.
Identifier: GO:0140031
Parent terms: is a modification-dependent protein binding
Aspect: molecular function
Evidence codes: IDA direct assay; IEA electronic annotation; IPI physical interaction; ISS sequence or structural similarity

Genes annotated directly (11):
- ANK2 (ankyrin 2): enables, IPI with IQCJ-SCHIP1 PMID:25950943; IPI with SCHIP1 PMID:25950943
- LYN (LYN proto-oncogene, Src family tyrosine kinase): enables, IPI with BANK1 PMID:11782428
- NBN (nibrin): enables, IDA (has input MDC1) PMID:18411307; IDA (has input MDC1) PMID:18582474; IDA (has input MDC1) PMID:18583988; IDA (has input MDC1) PMID:18678890; 4 more
- PELI2 (pellino E3 ubiquitin protein ligase family member 2): enables, IDA (has input STING1) PMID:38917796
- PLCG2 (phospholipase C gamma 2): enables, IEA
- PTPN6 (protein tyrosine phosphatase non-receptor type 6): enables, IPI with FCRL2 PMID:11162587; IPI with SIGLEC10 PMID:12163025
- SOCS2 (suppressor of cytokine signaling 2): enables, IDA (has input EPOR) PMID:11781573; IDA (has input GHR) PMID:21980433; IDA (has input GHR) PMID:25505247; IDA (has input GHR) PMID:31182716; 3 more
- SOCS7 (suppressor of cytokine signaling 7): enables, ISS
- TOPBP1 (DNA topoisomerase II binding protein 1): enables, IDA (has input RAD9A) PMID:17575048; IDA (has input RAD9A) PMID:20545769; IDA (has input MDC1) PMID:21482717; IDA (has input ATR) PMID:21777809; 6 more
- VAV1 (vav guanine nucleotide exchange factor 1): enables, IEA
- YWHAG (tyrosine 3-monooxygenase/tryptophan 5-monooxygenase activation protein gamma): enables, IDA (has input WDR24) PMID:36732624; IDA (has input UFL1) PMID:38377992
